Relations of Homo sapiens RO60 in MSigDB transcription factor motif sets, through Pathway Commons

RO60 has its expression controlled by ELF2; FOXN1; HNF1A; MAZ; SP1; TCF3; ZEB1.